Psc (Posterior sex combs) (part 2 of 3)
Drosophila melanogaster, GTRD 18.06

Method: at least one ChIP-seq meta-cluster of the factor in the promoter, -1000 to +100 bp from the transcription start site

Bound genes, continued:
CG10681, Saf6, Plp, Ac78C, Odj, Rab3GAP1, CkIIalpha, CG15701, bnb, eas, asRNA:CR44431, Act5C, CG33774, FBgn0082953, CG9853, CG7289, slmo, Dhx15, mir-318, CG12896, PolA2, CG33203, Pif1, Trm1, CG8191,
CG3740, sim, Mocs1, spict, CG15404, elav, bves, CG34313, porin, Alr, Rpt6, conv, bic, mTerf5, Psf1, ND-75, Vps45, CG8204, Fbw5, RFeSP, Fem-1, Cap-D2, Rcd4, RpS28a, asRNA:CR43470,
slow, Rrp46, CG3420, nemy, CG31974, tRNA:Ala-AGC-2-8, CG7650, Es2, NtR, RpL10, RpS3, lncRNA:CR43724, CG7860, CG6236, Cht5, D, Pof, tRNA:Arg-ACG-1-2, Evi5, Targ3, Rap2l, ATP8A, CG13428, LRR, Sec16,
Mo25, Drep1, Elp3, Fatp3, CG30273, Rtnl1, CG4080, lncRNA:CR45540, CG15356, Lk6, tRNA:Arg-ACG-1-10, Hmgs, pix, kto, Hel25E, CG32187, asRNA:CR44866, Mkp3, CG12986, CG5004, lncRNA:CR45321, Sil1, CG11360, Psc, SCAP,
Gas41, Myc, Epac, polo, RpL10Ab, Tsp42Ef, Gabat, RpS25, cad, Ndc1, TFAM, Rtf1, PNPase, Arc1, Msh6, CG9743, lbm, CG31279, tRNA:Arg-CCT-1-3, Lsd-2, CG44094, snoRNA:Irbp-a, cyp33, her, tRNA:Ala-CGC-1-2,
Dys, Txl, ScsbetaG, CG32679, Ski6, rudhira, CG14565, CG5290, Mesh1, Sdc, c(3)G, mt:tRNA:Asp-GTC, Pgant5, Rpn7, Sox100B, asRNA:CR44124, Sos, chk, Nepl9, Gbeta76C, Acp63F, Cep135, GstS1, be, rib,
tRNA:Gly-GCC-1-9, Hr51, fkh, CG32102, Syx17, snoRNA:Me28S-A774b, CG7484, Polr3I, RpS15Aa, Rsph3, His3.3B, lncRNA:CR46204, Rrp42, CG1628, Mov10, AnxB9, Dpit47, nSMase, CG13742, Clc, CG5646, CG8526, mRpS2, Serinc, Elp2,
Rpp20, SA2, CG31141, CG2685, Duba, Orct2, e(y)3, lncRNA:CR44034, Spn42Db, tRNA:Pro-TGG-1-1, Spn55B, CG7130, SmD2, fwd, CG16989, Acsx2, CG10344, tRNA:Arg-ACG-1-1, RhoGAP18B, tho2, dup, Oli, kug, CG30010, Sox14,
stai, scny, AsnRS, Grasp65, Ufl1, Mtmr6, pre-mod(mdg4)-N, wech, SCAR, lncRNA:CR43713, lncRNA:CR44715, rho-7, Fer1HCH, lncRNA:CR45684, asRNA:CR44267, CYLD, CG10959, tRNA:Ile-AAT-1-2, dor, Sf3a2, MCPH1, Adsl, Dora, tRNA:Glu-CTC-3-3, Mnat9,
COX7AL2, CG34345, Sf3b2, EDTP, snoRNA:Psi18S-1377a, CG5746, Ssu72, Sgf11, heca, Fili, Liprin-gamma, Nelf-E, CDK2AP1, Wsck, CG9044, Pvr, dpp, lncRNA:bxd, snoRNA:Me28S-A2564, RpLP0-like, Np, trn, AsnS, Nubpl, Rchy1,
asRNA:CR43730, rgn, drpr, CG40045, upd2, RpL34a, CG11123, snoRNA:Me28S-A774a, CG10863, pdm2, CG11999, SdhBL, TfIIFbeta, CG41128, dgt4, CG6785, beta-PheRS, Vps60, Cftr, CG7945, orb, CG1578, CG42305, Stip1, Sox15,
mRpS26, CG12391, ben, vas, papi, mRpL23, CG12848, CG43844, Mitofilin, CG45092, apt, CG13585, gsb-n, Top3alpha, lncRNA:CR43817, Unr, Tsp, CG31636, mir-14, tRNA:Ala-AGC-2-11, RpLP0, c12.2, CG30460, mei-W68, CCT2,
Cyt-b5-r, CG11474, CG31176, CG5742, AIMP3, Fis1, CG10853, CG11583, ovo, CG4452, bsk, asRNA:CR44390, CG6325, Tbc1d8-9, Rpn2, CG4972, mon2, Six4, Idi, Ns3, Trissin, Alg11, yellow-c, CG31495, Tbc1d22,
Edg84A, dgrn, CG34459, Ote, eEF5, Trs33, Hydr2, mRpL47, Reps, Akap200, Vha100-2, CG9737, CG4230, Sans, mtd, Lrrk, gbb, Hex-A, Naa20A, CG10467, E(spl)mbeta-HLH, Hrb27C, lncRNA:CR43604, tRNA:Thr-AGT-1-4, Rme-8,
Tmx3, Mlc2, tRNA:Ser-AGA-2-1, lncRNA:CR43857, tplus3b, Mrp4, PIG-F, CG4297, CG5800, nxf4, RpS19a, Mlh1, CG31848, CG34033, Mi-2, Spn88Eb, lncRNA:CR45805, dl, not, Jheh1, ldbr, Trf4-1, asRNA:CR46107, Asator, CG10859,
mir-4949, twf, Top1, CG11699, Kat60, Hsepi, CG43366, Tpi, CG10418, Sesn, Naam, YME1L, CG6610, CG14683, tRNA:Cys-GCA-1-2, lncRNA:CR44415, HLH3B, CG10286, CG33230, D1, loj, 5PtaseI, RasGAP1, Uhg5, Cdc5,
SdhB, egl, Amun, Tango9, Atg6, tRNA:Arg-ACG-1-4, asRNA:CR43478, CG14645, lncRNA:CR42719, lncRNA:CR42646, hts, mub, tRNA:Glu-TTC-1-4, vvl, CG3776, Mekk1, eIF3j, Tg, Tab2, Dh44, Zip102B, Usp14, Efr, mRpL18, Ptx1,
tRNA:Tyr-GTA-2-1, CG34396, CG10660, IntS12, asRNA:CR45621, CG11686, RpS28b, Dyrk2, Rpn13, l(3)neo38, SMC3, CG7781, hfp, geminin, zetaCOP, Eip74EF, muc, asRNA:CR44960, cic, CG34447, smo, lncRNA:CR46009, Gprk2, Gtpx, Samuel,
CG1998, CG1662, Wbp2, CG14182, Tom7, Ets97D, asRNA:CR42547, Apl, Pdk, anox, Cam, WDR79, LanB1, Lrr47, CG9801, FBgn0086082, Uhg1, CG4168, lncRNA:CR32582, Inx2, Lim1, pod1, anne, Col4a1, CG17249,
crb, Sdhaf3, tRNA:Lys-CTT-1-5, Sfmbt, lncRNA:CR45438, AstA-R1, CG6428, qkr54B, snRNA:LU, CG4820, CNBP, CG45084, CG31960, CG13204, Gcn5, Lamtor2, blp, Hexo1, Mur89F, ras, asRNA:CR46255, CG4238, eIF2Bbeta, Spc105R, CR43727,
escl, tweek, Syt4, Agpat2, Gclm, rdo, tRNA:Gln-CTG-2-3, TrxT, tRNA:Thr-CGT-1-1, Ufsp1, Ciz1, CG10348, Fancd2, lncRNA:CR43714, CG15812, Atg18b, asRNA:CR45812, CG14767, CG42524, CG7016, snoRNA:Psi28S-3305a, sgll, egr, crim, Faa,
snoRNA:Me18S-C419, nebu, glob1, milt, fbl, DIP-epsilon, CG5569, CG11883, CG5151, CAH2, nocte, CkIIbeta, Cat, CG17202, subdued, lncRNA:CR43862, tRNA:Thr-TGT-2-3, Roe1, BBS1, 4E-T, mRpS22, snoRNA:Psi18S-1377c, Tsp42Ed, Daxx, CG6847,
mia, Mtp, Ppn, Wnt4, CG2017, Nup93-1, CG11369, CG4338, CG42245, Ace, CG7183, tamo, Shrm, nrv3, Alp4, Fmr1, Ctr9, mip40, ix, CG9426, ltl, Top3beta, Pde8, CG46315, tei,
axo, CG42788, CG9240, gzl, asp, mts, prod, CG5966, FBgn0033075, CG8630, Ddrgk1, FBXO11, Ugt49B1, Sgt, Pgant3, GstT4, betaTub97EF, Lpin, CG6409, CG42238, CG34308, Naglu, Sod2, Csp, Achl,
CG40006, Spn28B, Vps33B, CG3625, CG13631, cnn, tRNA:Asp-GTC-2-1, mt:tRNA:Lys-CTT, bcd, smash, snoRNA:CG31191-a, CG8209, hpo, CG44038, neur, alpha-Est1, Gdh, CCT1, Jon65Ai, Dph4, CG30161, Hipk, GatB, mgr, ctrip,
CSN7, Cyt-b5, CG8675, tRNA:His-GTG-1-5, spri, ko, mir-4918, sina, CG3823, hob, sicily, Med, Hexim, Mef2, lncRNA:CR46052, lncRNA:CR44679, CG13784, CG44249, CG17746, GstE13, CG2993, CG1544, bab2, Ance, asRNA:CR45528,
CG6051, Gnptab, hng2, lncRNA:CR46267, CstF64, asRNA:CR44653, Uxt, CG44001, tRNA:Leu-CAA-1-1, CG7272, Xpd, sncRNA:157, Rab14, lncRNA:CR43492, lncRNA:CR44508, Gasz, Uba3, CG15099, Arpc1, cv, CG3097, 140up, CG4098, CG10513, CG11597,
mRpL16, asRNA:CR44427, Trpm, beat-IIIc, alc, mid, PGRP-LF, asRNA:CR45868, noc, Cchl, CG42240, Eh, Srp54, Gbeta5, Pten, CG8501, ssp3, raptor, CG14135, omd, GramD1B, Ostgamma, Mgstl, Paris, CG33722,
lncRNA:CR43958, tRNA:Asp-GTC-1-10, CG30015, CG5346, ed, CG2962, CG12851, lncRNA:CR34044, bigmax, RabGGTa, FBgn0001974, CG6791, His4r, CG12010, mei-38, HERC2, CG3511, RpL5, tRNA:Arg-TCG-3-1, CG18170, CG6621, Gbs-70E, mu2, Ir48a, tRNA:Asp-GTC-1-6,
S6k, Tsen2, CG42271, CG15308, Dph1, cpo, mir-995, lncRNA:CR44842, Tl, CG42496, tay, Rdh1, CG15445, Nadsyn, CG34348, unc-4, CG1468, tRNA:Lys-CTT-1-7, CG9521, CG10565, Gs1, Rad60, ghi, CG32100, scaf6,
CG13177, vari, Sirt2, mip130, CG14968, GCC185, hyd, CG42360, MFS17, 128up, arx, MESR6, CG5846, Mdh2, CG13192, wcd, Ankle2, CD98hc, lncRNA:CR45662, Slh, CG14805, HBS1, Ptpmeg2, PolE1, deltaCOP,
mms4, CG42613, CG7824, CG6729, mRpL46, CG5065, SC35, prg, Ptip, CG33635, lncRNA:CR45379, foi, CG13921, CG8892, MYPT-75D, RpS5a, Cht6, CG17816, mRpS16, Eaf6, lncRNA:CR45054, p24-1, DNAlig1, ATP7, RpS6,
asRNA:CR43957, CG4968, CG5767, CG3071, tRNA:Phe-GAA-1-2, CG9921, Hydr1, Arl2, r2d2, CG15484, CG7139, LanA, CG10737, AP-2alpha, Dcp-1, pall, Map205, Gmap, rk, snoRNA:Psi28S-1175a, ATPsynD, Cul3, Rca1, Lac, Ubc6,
Tfb4, Pop5, Mys45A, CG42764, snoRNA:Psi18S-525a, Naprt, dom, CG4455, Chchd3, SmD1, Syn1, CROT, lncRNA:CR44274, wrd, mei-41, asRNA:CR45518, rnh1, alphaSnap, E(spl)mdelta-HLH, Ost48, snoRNA:185, RhoGEF64C, east, KCNQ, hwt,
GlcAT-I, CG31457, shi, Ripalpha, Lpt, GV1, CG31368, snoRNA:Psi28S-3327a, CG7168, CG11737, snoRNA:Psi28S-2626, eIF3c, Pdhb, CG46309, CG32486, Lrp4, RpS11, CG3792, tRNA:Pro-AGG-1-6, tx, lncRNA:CR45449, RpL39, CG5478, lncRNA:CR45957, kis,
CG42810, CG12877, mre11, C3G, Rtnl2, CG42553, tRNA:Gly-GCC-1-12, CG7878, CG2082, Fur2, ebd1, LManII, Calr, CG41099, Atxn7, tll, tRNA:Lys-CTT-1-11, bchs, TP53INP, snoRNA:Psi28S-2648, pcs, egg, LBR, CG12084, Dek,
RpL8, CG10663, Tbp, mir-2a-2, CG9467, ea, CG8617, beta4GalNAcTA, primo-1, CG11029, dUTPase, CG15754, lncRNA:CR45717, Lamp1, Toll-7, CG1648, Actbeta, HemK1, CG15715, CG42372, Srx, Trs31, nuf, wts, shg,
CCT5, shv, Proc-R, Gr47b, NiPp1, CG1103, CG12194, CG5446, lncRNA:CR45643, Dtwd2, CG1703, PGRP-LC, CG3448, CG8642, Diap2, spin, snoRNA:Me28S-A1322, fs(1)N, CG8159, Mnn1, Jarid2, CR44003, CG7694, tRNA:Ala-TGC-1-1, spd-2,
CG6567, E5, CG3651, LeuRS, Als2, UQCR-Q, CG16868, chn, RpL31, CG5116, CG11808, Glo1, sba, borr, CG32280, Uvrag, Nup98-96, CG7668, scrib, Nurf-38, CG8927, FBgn0030170, Gnf1, bsf, Aldh-III,
spas, tun, tapas, csw, snoRNA:Me28S-G3081a, CG34445, SH3PX1, Dd, Etl1, Adgf-A, CG42512, mir-4980, CycH, vimar, Src42A, ome, CG5715, CG31635, CG9992, CG31676, Vps20, snoRNA:2R:9445205, CG30356, CG5946, kz,
CG2116, Caper, CG42518, unc-119, ND-B22, EndoB, CG10038, CG7148, lncRNA:CR46075, mir-11182, Ndf, HDAC4, Membrin, asRNA:CR44169, RAF2, CG12608, CG8321, CG6191, Mhcl, FBgn0263039, CG33090, CG3626, bru2, CG8613, eIF2Bdelta,
colt, Spt7, pwn, Top2, Septin1, CG6154, Ced-12, tow, CG6144, Unc-115a, Naa80, CG13760, Bap60, Arfrp1, CG13771, Ssl1, BTBD9, ifc, Mp, angel, Slu7, Ubr3, Taf10, lncRNA:CR44146, ais,
CG11334, Bhmt, aralar1, mRpL41, GLaz, Srp19, nero, Polr1H, arr, Prat, osa, CG7707, Atg5, Akr1B, Ccdc114, BCL7-like, lncRNA:CR45517, CG9896, CG5160, Pax, asRNA:CR17025, ph-p, Klp98A, Idgf3, jb,
IntS3, CG31126, Rbm13, CG6805, Polr2A, CG3588, lncRNA:CR44748, CG15412, dap, tRNA:Pro-AGG-1-3, Fancm, CG3638, tRNA:Met-CAT-2-1, CG33177, mus101, X11L, CG9485, Dr, CG7745, Grip, Mkrn1, rpr, CycG, Ntl, Kdm5,
Zip99C, if, mir-994, sky, danr, Mccc1, Obp47b, CG12091, Sirt1, Tim9a, Fatp2, CG15696, mRpS31, Cnb, CG15820, CG6928, CG8300, levy, lin-52, gas, wek, gce, CG5707, Nuak, Hml,
ATPsynCF6, Tdrd3, Su(var)3-3, CG14864, CG12935, hid, snRNA:U2:34ABb, mbt, cid, tRNA:Asp-GTC-1-3, CG18343, Dad, form3, fzy, lms, Vha68-1, CG7766, RpS26, cpb, nudE, CG31815, CG7506, CG6685, CG2211, CG17528,
Pbp95, Vinc, Cdep, CG11885, FBgn0053199, lncRNA:CR44507, BthD, Regnase-1, PEK, CG5001, CG2887, CG12134, Mad, tRNA:Gly-GCC-1-11, tRNA:Asp-GTC-1-12, Prp31, Non1, CG42674, Vps29, lncRNA:marge, Ets21C, CG11779, N, CG12849, f-cup,
CG7059, CG5180, ttm50, Ankrd49, IKKepsilon, crok, lncRNA:CR45997, ssp2, FBgn0265180, CG4496, bbg, myd, CG11714, CG2921, HLH4C, CG5098, CG7453, Cyp6v1, WASp, Dyb, CG44286, Dlc90F, mab-21, AP-1gamma, Cbl,
CSN3, CG6565, CG9300, KLHL18, ver, CG2931, TfIIEbeta, CG8778, CG2224, alphaCOP, Reck, Fnta, Nak, CG2875, Cpsf6, CG33172, tRNA:Tyr-GTA-1-5, wmd, rho, tRNA:Ile-AAT-1-9, Wnt6, Tom40, CG17186, Cks30A, ND-39,
CG11095, snRNA:U6:96Ac, Rilpl, CG14985, mEFG1, Teh2, Zip71B, Rtel1, Adk2, P58IPK, sip2, Rim2, FBgn0033465, Cpr, CG11562, Kr-h1, CG32483, Mvd, Shc, Hecw, Prosbeta2, fend, CG11980, CG9890, CG6299,
oc, pkaap, CG34342, Rip11, CG14411, CG8768, Fic, IntS6, snRNA:U6:96Ab, bisc, CG17739, snoRNA:Me28S-G3255a, PlexB, Rhau, CG31793, CG8149, CG8306, Cad87A, lncRNA:CR45325, Hr39, Hsp60A, dve, tRNA:Pro-AGG-1-1, Clamp, CG32812,
lncRNA:CR44786, Hpf1, CG30349, mir-314, asRNA:CR45873, CG43062, tko, CG12541, Nsun2, RpS10a, I-2, CG7872, tRNA:Gln-CTG-3-1, IRSp53, mtgo, Glyat, Axn, Dph2, lncRNA:CR45422, Dlish, Nrx-1, snoRNA:Psi18S-920, CG8170, cyst, Gar1,
tRNA:Trp-CCA-2-2, tRNA:Glu-CTC-3-2, CG31650, TTLL4A, SPoCk, Sec71, corto, Trs20, CG31517, Cdc7, CG45100, eag, lncRNA:CR44743, snoRNA:Dek-a, PGAP3, CanB2, mir-4910, Cyp6a20, CG18011, GstE14, snoRNA:Psi18S-1377b, stck, asRNA:CR44095, Orc3, CG31886,
CG8500, lncRNA:CR44410, GEFmeso, tRNA:Tyr-GTA-1-9, scf, lncRNA:CR43900, lncRNA:CR44852, FBgn0036125, lncRNA:CR44218, lncRNA:CR45298, Gpdh3, tant, tRNA:Asp-GTC-1-2, CG3085, Sox102F, prel, Prosap, futsch, sta, CG12547, Lsm12a, CG8160, RpS17, LysX, eff,
CG43845, CG10433, Nt5b, aus, HP1b, Sf3b1, CG1572, rtet, Syb, slou, CG3308, CG4074, tRNA:Glu-CTC-2-2, Aptx, prd, snoRNA:Me28S-G2173, Polr2D, mmy, CG42832, Eaf, Mst36Fa, CG5758, CG3226, Neb-cGP, fog,
stwl, HINT1, Mur2B, simj, Osbp, CHMP2B, CG15892, tRNA:Leu-CAG-1-3, Cap-G, erm, DAAM, CG5292, mRpL33, CG2656, DnaJ-1, lncRNA:CR45424, Clp, pan, Thor, tRNA:Arg-CCT-1-2, flw, Rsbp15, Myo61F, Uxs, CG10337,
pbl, sut1, tra2, lds, CG13991, lncRNA:CR45196, CG43736, CG12096, CG32202, inaE, Cep97, tRNA:Ser-CGA-1-2, Vps16A, Lcp9, GCS2alpha, CG45087, CG1575, P5cr-2, Vps35, Ubi-p5E, Atg16, dbr, su(w[a]), CG11396, tRNA:Thr-TGT-2-1,
asRNA:CR45806, pyd, lncRNA:CR45758, Ubc4, caup, Acbp3, snf, jagn, CG9752, asRNA:CR44850, asRNA:CR45813, Vm32E, CG3632, B-H2, lncRNA:CR43423, CG5885, Cpr64Ad, CG31998, HPS4, ND-MNLL, Naa30A, GstD1, His3.3A, Pc, lncRNA:CR44833,
mir-3641, CG10175, CG31337, hzg, Cf2, CG4476, tos, Dgk, CG17078, armi, CG7322, lncRNA:CR43287, Pp4-19C, lin-28, dikar, Doc2, CG14132, bc10, Hmt-1, Akt, CG31626, Sap30, CG3919, Pez, CG12730,
CG12177, Kpc2, caz, CG17141, CG5823, prd1, COX8, CG6073, asRNA:CR43723, ND-AGGG, dpr14, Dok, tRNA:Val-CAC-2-5, emb, NTPase, Tomosyn, CG32485, bel, CG14764, CG2906, Tusp, fd59A, CG5080, FIG4, CG10147,
TfIIA-S, Iru, lncRNA:CR43493, sra, lncRNA:CR43911, CG6195, lncRNA:CR44209, CG11906, CG8026, bys, Cht8, CG6908, CG34316, DCTN4-p62, CG43346, CG6479, CG15739, tRNA:Pro-CGG-1-1, nau, ci, Cpsf73, Nup160, Marf1, CG9399, CG30338,
ND-13B, spg, loqs, RpS19b, Ras64B, CG42371, rdgA, AspRS-m, Drsl6, mir-4981, MTF-1, FBgn0022772, bnl, Drsl1, CG10417, Spn88Ea, CG8837, CG32409, LTV1, Pfk, Dsor1, Grip84, tRNA:Ser-AGA-3-2, tRNA:Leu-CAG-1-4, tRNA:Glu-CTC-5-1Psi,
Ppcdc, CG9876, Axud1, CG34417, Taf6, Cdc2rk, snoRNA:U49:66Da, gem, Setx, CG46339, Sry-beta, CG11409, PIG-L, Vamp7, Usp7, CG12708, Drak, CG1607, CG44044, CG30484, Hsp83, CG30099, CheB42c, CG9150, tmod,
lncRNA:CR45245, bero, asRNA:CR46067, RpL13, for, CG17127, MESK2, CG8520, CSN8, Pepck1, CG17646, CG2701, ara, lncRNA:CR44589, Sap130, PGAP5, Naa40, PIG-X, eIF3e, Ref2, RpL22, dac, lncRNA:CR44149, Dim1, lncRNA:CR45269,
Atx2, CR43972, Nop60B, Synj, CG15025, tRNA:Gln-CTG-2-5, dysc, CG17271, cbt, Sec61gamma, FBgn0265190, twit, tRNA:Gln-CTG-2-4, ple, CG34015, CG12744, Art1, tRNA:Thr-CGT-1-2, H, GstE1, CG4049, BckdhA, CG30383, tRNA:Ile-TAT-1-2, Sfp26Ad,
CG14971, Ssadh, CG33791, Stat92E, Pex16, CG14562, lili, Polr2H, dhd, Syx16, CG1227, Pglym78, pnt, Afti, plum, Tollo, l(2)k09913, CG30120, zf30C, Patj, Pex6, CG15362, Ipk1, Fgop2, CG15047,
CG7737, snoRNA:Or-aca2, Kdm3, CG34150, asRNA:CR44990, Rab10, tRNA:Phe-GAA-1-3, oaf, tRNA:iMet-CAT-2-1, GrlHz, pen-2, NaPi-III, CG13996, l(1)G0469, EcR, sncRNA:430t, CG4313, yuri, GXIVsPLA2, lig, unk, CG8010, jar, tRNA:Arg-ACG-1-3, Rel,
FucT6, CG7720, smg, Pis, ena, FBgn0038421, mus304, tRNA:Gly-GCC-2-1, Grp170, tim, Pkn, FBgn0267727, lncRNA:CR43686, Chc, Pp1-87B, cas, Nopp140, tRNA:Ser-GCT-2-4, CG6664, AsnRS-m, Sgs3, CAP, Arms, SPARC, lncRNA:CR45215,
CG13126, CG3719, CG32982, homer, CG12206, Fbl6, CG1074, Hem, Usp32, CG15098, GPHR, dnr1, CG14907, CG11608, lncRNA:CR44334, tRNA:Gln-TTG-1-3, tRNA:Leu-CAG-1-8, snRNA:U6atac, CG6106, RabX6, Bin1, CG10731, MCTS1, brwl, Su(dx),
dpr1, CG4733, sncRNA:204, Root, CG42272, ZnT63C, lncRNA:CR44933, CG32221, Krn, fw, Dpm2, sll, CG18213, E(spl)m3-HLH, RtcB, Rbp1-like, nonA-l, HisT, SLO2, FBgn0028974, Enoph, wrm1, lncRNA:CR45607, tRNA:Gly-GCC-1-4, CG6885,
tRNA:CR32123:Psi, vap, Adck1, Nt5c, Orp8, tRNA:Ser-AGA-2-3, Jasper, sty, Naa60, asRNA:CR43629, lncRNA:CR32027, tRNA:Gly-TCC-1-4, stil, Pmvk, CG12118, msl-1, Fdx2, CG34330, so, p53, TTLL5, fab1, PGRP-LB, CG4707, Crtc,
CG4984, mino, aop, Sik3, mle, CG12236, Cypl, CG42663, AIMP1, CG3009, CG33453, fd96Ca, RecQ4, Itpr, CG15083, FBgn0263755, EMC5, Srpk79D, l(2)k09022, knrl, lncRNA:CR44831, CG9391, CG34290, RpL19, pic,
CG6701, CG14480, CG30377, trbl, MsR1, CG1602, TAF1C-like, Tmtc1, lost, dpa, Tpr2, spn-A, pre-mod(mdg4)-O, Pldn, CG3104, Dref, adp, px, Sec63, Mmp1, Dyro, lncRNA:CR44758, PhKgamma, Mob4, tRNA:Val-TAC-1-1,
CG15465, FBgn0259700, Kul, CG5214, CG18249, app, CG6511, CG32832, tRNA:Pro-TGG-1-2, CG6961, tRNA:Asn-GTT-1-4, Unc50, G9a, tup, CG3909, mir-4962, Ero1L, pths, lncRNA:CR43883, CG5191, CG17219, CG9410, CG2003, lncRNA:CR45183, Prip,
CG15578, cno, NANS, CG7370, BicD, mahe, PolrMT, mh, CG9231, Rab39, snoRNA:Me28S-G980, bdwf, CG32473, Dyrk3, Dhpr, CG9067, CG15908, fz2, Dgp-1, tRNA:Thr-AGT-2-1, CG3652, CG33523, odd, lncRNA:CR45165, asRNA:CR44982,
lncRNA:CR45221, Arp8, CG34140, Nin, msps, lncRNA:CR44655, tRNA:Arg-TCG-2-3, Invadolysin, CG15111, lncRNA:CR45531, Skp2, Aduk, LPCAT, vlc, CG7029, CG13197, tRNA:Arg-TCG-2-1, Hsp68, Nuf2, Rnp4F, CG3520, CG17292, tRNA:Ile-TAT-1-1, tRNA:Val-CAC-1-1, CG15120,
CG8089, Idh, CG11964, Atac3, Sodh2, janA, CG13096, Syp, tinc, mol, CG4975, Brf, CG34207, CG6294, stmA, Rich, sd, CG6951, CG5174, Phs, Tektin-C, Psa, Gk2, RNASEK, Pal1,
Bro, disp, CG9356, CG11655, Trxr1, CG12909, CG1360, Der-1, mRpL52, Tsp39D, snoRNA:Me28S-C3420a, lncRNA:CR44888, ND-15, CG12643, CG14339, CG13392, wake, CG9951, jvl, lab, FBgn0033356, CG7974, toy, Bcat, KP78b,
Mpp6, lncRNA:CR43651, CG8188, Ypel, Rtca, PIG-O, CG30403, CG42331, Ctf4, SF1, mir-4985, CG9920, CG7536, CG16903, asRNA:CR46093, Rnf146, CG8173, wap, Nt5a, hppy, CG5274, tRNA:His-GTG-1-4, CG8668, CG10340, CG15717,
slp1, roq, EMRE, CG7457, Mpcp2, lncRNA:yar, Prestin, Atg4b, CG17734, CG3777, CBP, FANCI, His-Psi:CR31614, ERp44, CG9630, FoxK, lncRNA:CR32111, CG7646, CG7987, sev, Egm, VhaM9.7-a, CG4004, mtm, dare,
Dic1, CG42711, tRNA:Asn-GTT-1-8, CG7065, CG31928, sli, asRNA:CR46138, RNF220, CG12910, lncRNA:CR44526, CG15528, CG12054, Cpr62Ba, Veneno, ths, lncRNA:CR43298, Ctr1A, l(2)dtl, Pex12, tRNA:Val-CAC-2-2, ast, asRNA:CR44807, tRNA:Pro-AGG-1-5, mod, sqd,
Ptp61F, Orc4, sr, Reg-2, snoRNA:U3:54Ab, Nep1, snoRNA:Psi28S-3308, CG13766, Tgi, Gdap2, CG1663, Cip4, mir-3642, Ac13E, CG34136, BORCS6, CG7006, CSN4, Sce, Coq7, CG5776, brun, Drep2, TBC1D5, CG7966,
Blm, CG32638, bsd, CG13876, Ing3, Nmdar1, mnd, Snap24, tRNA:Arg-TCT-2-1, cactin, CG10137, CG15375, lncRNA:CR45463, CG9380, CG30065, NetB, unc, EloC, Svil, CG7728, wfs1, S6kII, asRNA:CR44293, GM130, CG42497,
ND-B12, dar1, bwa, nolo, ITP, CG43814, EMC8-9, Fatp1, Fibp, CG43739, asRNA:CR11538, CG32700, CG46321, cv-c, snoRNA:Psi28S-1232, lectin-22C, Sec3, CG9760, CG18809, CG32318, CG10561, CG11555, ND-19, Nadk2, Iswi,
CG9795, IntS10, NP15.6, CG15279, pcx, CG15861, Pxt, wkd, Mrgn1, lncRNA:CR45668, ND-42, CG6966, Noc2, kuk, Rsph1, boca, Kah, CG16787, CG17681, scra, CG30020, Ndc80, gig, Delta, CG11342,
sigmar, Adgf-A2, CG6891, Poxn, kud, CG34133, lncRNA:CR41257, trsn, FRG1, CG9406, Kmn2, CG3294, Kr, CG11825, rtv, DIP-kappa, Nph, lbl, Sin1, CG43886, Polr2J, CG33095, asRNA:CR45481, MED26, RnpS1,
mir-2282, MED4, CG15011, SP1173, lncRNA:CR46227, CG13084, CG14893, Poc1, CG7326, CG4610, PIP4K, mRpL13, yin, yrt, Drep4, lncRNA:CR45580, mRpL22, dos, Or67b, CycC, Kpc1, CG15343, lncRNA:CR45168, Idgf4, Ack,
Vti1a, CG2246, CG6398, Sox21a, CG1316, lncRNA:CR45393, Argk1, asRNA:CR46263, Gapdh1, Mgtor, comm2, GstD11, FBgn0086060, CG3902, CG4598, CG30414, Dbp45A, wrm2, CG34012, CG7656, Tdh, lncRNA:CR44302, CG32104, Ns2, Cyp6a9,
snoRNA:Me28S-C2645c, insc, lncRNA:CR45251, Mvl, CG33170, CG3337, CG1943, CG10479, l(1)G0004, Marcal1, CG14969, Meics, Set, Treh, arm, repo, CG3610, heph, asRNA:CR45281, tRNA:Tyr-GTA-1-3, PDZ-GEF, CG3918, CG32814, CG4949, Pcyt1,
CG4294, CSN5, otk2, CG12057, beta'COP, CG10866, CG18749, CG3358, Polr2F, Npc1a, Pbp49, Ublcp1, caly, Piezo, CG33632, BORCS7, CG12768, tRNA:Phe-GAA-1-7, tRNA:Leu-TAA-1-1, ebi, glo, CG1637, Acyp, Arl4, CG9663,
msd1, CG10600, dlt, fd96Cb, asRNA:CR43889, CG42718, SelR, snoRNA:Psi18S-640a, cmb, CG2182, Lerp, CG11444, Exo84, Sema2b, mir-2b-2, RagC-D, cbc, VhaAC39-2, Glg1, pirk, FBgn0034496, CG34293, PGRP-LE, rumi, Cmtr1,
Rae1, Gp93, sofe, Df31, CG12099, tRNA:Asp-GTC-1-8, Pex19, CG5793, CG4822, CG30491, CG13088, CG4860, Gasp, bug, Adck5, Tsp96F, CG33672, CG12299, CG32440, Hph, RpL15, Dscam1, CG7786, CheB42a, side-II,
Mulk, CG7963, CG43348, RpL21, Rbbp5, CG8818, lncRNA:CR44762, Pits, fra, Rop, CG12343, snoRNA:Psi28S-1837a, lbe, alph, CG5888, amrt, CG31223, CG14990, CG5493, Rbsn-5, Srp54k, CG31510, nrm, nac, CG3788,
lncRNA:CR46257, CG32452, tRNA:Ser-GCT-2-2, CG7747, Sting, CG32262, Fer1, FBgn0086081, Sam-S, Nup188, ND-B14.5A, FBgn0038341, lncRNA:CR46035, aPKC, tRNA:Glu-TTC-1-6, Targ1, HtrA2, FBgn0263740, CG31287, UBL3, hdly, Nup358, brat, egh, mir-1008,
ck, asRNA:CR45270, rost, lncRNA:CR44556, inaF-D, lncRNA:CR44953, CG6333, rdgBbeta, neb, InR, Atg3, CG3961, FucTD, Optix, Bdbt, RpS30, CG12895, THG, CG15525, mRpL1, CG8673, CG15019, sncRNA:CR43603, Adk3, lncRNA:CR45444
